Organism: Mus musculus
Source: miEAA, NPInter mature

microRNAs (3):
mmu-miR-677-5p mmu-miR-467f mmu-miR-881-3p

microRNA set: Myo1h
